Organism: Homo sapiens
Source: RegNetwork

Targets (45):
- ALOX5AP (arachidonate 5-lipoxygenase activating protein)
- C3 (complement C3)
- CASP8 (caspase 8)
- CCL20 (C-C motif chemokine ligand 20)
- CCL5 (C-C motif chemokine ligand 5)
- CCND1 (cyclin D1)
- CCNE1 (cyclin E1)
- CEBPA (CCAAT enhancer binding protein alpha)
- CEBPB (CCAAT enhancer binding protein beta)
- CEBPE (CCAAT enhancer binding protein epsilon)
- CEBPG (CCAAT enhancer binding protein gamma)
- CETP (cholesteryl ester transfer protein)
- CFTR (CF transmembrane conductance regulator)
- CREBBP (CREB binding lysine acetyltransferase)
- CSRP1 (cysteine and glycine rich protein 1)
- CXCL1 (C-X-C motif chemokine ligand 1)
- CYP19A1 (cytochrome P450 family 19 subfamily A member 1)
- DDIT3 (DNA damage inducible transcript 3)
- ELN (elastin)
- EP300 (EP300 lysine acetyltransferase)
- F3 (coagulation factor III, tissue factor)
- GADD45G (growth arrest and DNA damage inducible gamma)
- GAPDH (glyceraldehyde-3-phosphate dehydrogenase)
- HMGCS1 (3-hydroxy-3-methylglutaryl-CoA synthase 1)
- HPX (hemopexin)
- IL1A (interleukin 1 alpha)
- IL1B (interleukin 1 beta)
- IL23A (interleukin 23 subunit alpha)
- IL6 (interleukin 6)
- LEP (leptin)
- MIA (MIA SH3 domain containing)
- NOS2 (nitric oxide synthase 2)
- PDGFRA (platelet derived growth factor receptor alpha)
- POU5F1 (POU class 5 homeobox 1)
- PPARG (peroxisome proliferator activated receptor gamma)
- PRL (prolactin)
- PTGS2 (prostaglandin-endoperoxide synthase 2)
- RB1 (RB transcriptional corepressor 1)
- RELA (RELA proto-oncogene, NF-kB subunit)
- SFTPD (surfactant protein D)
- SOD1 (superoxide dismutase 1)
- SPI1 (Spi-1 proto-oncogene)
- TF (transferrin)
- TNF (tumor necrosis factor)
- TNFAIP6 (TNF alpha induced protein 6)

Regulator: CEBPD (CCAAT enhancer binding protein delta)
